Organism: Homo sapiens
Source: miEAA, miRPathDB Reactome mature

microRNAs (5):
hsa-miR-30a-5p, hsa-miR-30b-5p, hsa-miR-30c-5p, hsa-miR-376c-3p, hsa-miR-6757-5p

microRNA set: Cargo concentration in the ER
